# Wnt2+ cell, Lung

Organism: Mus musculus
Source: CellMarker 2.0
Tissue: Lung
Condition: normal

Marker genes (21):
- Sfrp2 (secreted frizzled-related protein 2): single-cell sequencing (PMID 28886382)
- Sbsn (suprabasin): single-cell sequencing (PMID 28886382)
- Slurp1 (secreted Ly6/Plaur domain containing 1): single-cell sequencing (PMID 28886382)
- Lgals2 (lectin, galactose-binding, soluble 2): single-cell sequencing (PMID 28886382)
- Rspo1 (R-spondin 1): single-cell sequencing (PMID 28886382)
- F11r (F11 receptor): single-cell sequencing (PMID 28886382)
- Gpm6a (glycoprotein m6a): single-cell sequencing (PMID 28886382)
- Nherf1 (NHERF family PDZ scaffold protein 1): single-cell sequencing (PMID 28886382)
- Krt7 (keratin 7): single-cell sequencing (PMID 28886382)
- Fxyd3 (FXYD domain-containing ion transport regulator 3): single-cell sequencing (PMID 28886382)
- Krt19 (keratin 19): single-cell sequencing (PMID 28886382)
- Igfbp5 (insulin-like growth factor binding protein 5): single-cell sequencing (PMID 28886382)
- Cldn15 (claudin 15): single-cell sequencing (PMID 28886382)
- AU021092 (expressed sequence AU021092): single-cell sequencing (PMID 28886382)
- Krt18 (keratin 18): single-cell sequencing (PMID 28886382)
- Upk1b (uroplakin 1B): single-cell sequencing (PMID 28886382)
- Msln (mesothelin): single-cell sequencing (PMID 28886382)
- Ezr (ezrin): single-cell sequencing (PMID 28886382)
- Upk3b (uroplakin 3B): single-cell sequencing (PMID 28886382)
- Atp1b1 (ATPase, Na+/K+ transporting, beta 1 polypeptide): single-cell sequencing (PMID 28886382)
- Slc39a8 (solute carrier family 39 (metal ion transporter), member 8): single-cell sequencing (PMID 28886382)

Papers: Distinct Mesenchymal Lineages and Niches Promote Epithelial Self-Renewal and Myofibrogenesis in the Lung. Cell 2017 (PMID 28886382)
